# Transcription: general machinery: RNA Pol I: other

Organism: Caenorhabditis elegans
Source: WormCat

Genes (2):
- tfbm-1 (Dimethyladenosine transferase 1, mitochondrial)
- tif-1A (RNA polymerase I-specific transcription initiation factor tif-1A)
